Organism: Mus musculus
Source: Gene Ontology annotations
Aspect: biological process
Evidence codes: IMP mutant phenotype; ISO sequence orthology

Genes annotated directly (3):
- Peli1 (pellino 1): acts upstream of or within, IMP PMID:19734906
- Pmaip1 (phorbol-12-myristate-13-acetate-induced protein 1): involved in, ISO
- Tlr3 (toll-like receptor 3): involved in, ISO

Further genes annotated to more specific terms (66):
Pqbp1, Oas3, Rigi, Ifna15, Raet1b, Zcchc3, Ifna5, Ddx21, Mapk3, Ifna14, Mavs, Oas1d, Ifnb1, Ripk2, Camp, Ifna11, Gm13283, Ddx1, Gm13275, Ifne, Kcnj8, Slc22a4, Ifna6, Ifna2, Mul1,
Zc3hav1, Ifnab, Mapk1, Rftn2, Raet1c, Dhx9, Oas1e, Ifnk, Dhx36, Ifna9, Ifih1, Gm13276, Riok3, Stat1, Slc3a2, Sting1, Ifna1, Oas1a, Gm13271, Ifna7, Nfkb1, Ifna12, Card9, Oas1h, Npm1,
P2rx7, Irf3, Irak3, Ticam1, Oas1c, Oas1f, Nfkbia, Pde12, Ifna16, Cgas, Ifna4, Rftn1, Nod2, Raet1a, Hcfc2, Ifna13

GO term: response to dsRNA
Any process that results in a change in state or activity of a cell or an organism (in terms of movement, secretion, enzyme production, gene expression, etc.) as a result of a double-stranded RNA stimulus.
Identifier: GO:0043331
Synonyms: response to double-stranded RNA
Parent terms: is a response to nitrogen compound
Child terms with annotated genes: response to exogenous dsRNA (62); cellular response to dsRNA (28)
